# GW792479

Organism: Homo sapiens
Source: Probes & Drugs

Targets (4):
- PIP4K2C (phosphatidylinositol-5-phosphate 4-kinase type 2 gamma): inhibitor; biochemical pActivity 5.78
- ACVR1B (activin A receptor type 1B): inhibitor; biochemical pActivity 6.57
- TGFBR1 (transforming growth factor beta receptor 1): inhibitor; biochemical pActivity 6.93
- NQO2 (N-ribosyldihydronicotinamide:quinone dehydrogenase 2): inhibitor; biochemical pActivity 5.86
